hsa-miR-376c
Homo sapiens, Harmonizome dataset TargetScan Predicted Conserved microRNA Targets

Link: http://www.targetscan.org/cgi-bin/targetscan/vert_70/targetscan.cgi?mirg=hsa-miR-376c
Set type: microRNA
Association: target gene-microRNA associations predicted using conserved miRNA seed sequences
Measurement: association by computational motif search

Genes (254):
PCBP2 RAVER2 SUSD6 TMEM38B ARFGEF1 SYF2 CYTH1 BAZ1A NEUROD6 VLDLR USP43 GULP1 EN2 ARFGEF2 FRY CACNA1G PAPSS2 OPN3 B3GNT9 SASH1 YTHDF1 ZNF746 DUSP11 SLC25A37 NWD2
ZNF146 GLG1 LRP8 LRP11 ARID2 NEXMIF ZMYM2 PPARGC1B TENT4A PCLO VEZF1 BAG5 ERO1A NCOA1 RFX6 CCDC85C TMEM255A HBEGF LIMCH1 WDR44 THSD7A CHIC1 SBNO2 GRIP1 BAHCC1
PHC3 PAX4 CDK12 ELOA CACNB2 PAFAH1B1 ATP2B4 MINDY2 PTBP2 ING5 ABCA1 ERP44 HOXB6 ZSWIM6 C3orf70 SAMD5 HERC3 MAP6 GABRG2 C3orf80 ACSL1 EMP2 NFAT5 PDE8B SLC1A2
OTUD4 ARID4A ADGRL3 TLR10 COMMD3-BMI1 GRM3 KANSL1L BMI1 RARB STUM EXPH5 OBI1 REEP3 OPCML CCDC91 CNTN4 NYAP2 CCDC178 SOX6 MEIS2 CBX4 AMFR SEC62 GSK3B RASAL2
RRP15 DOK6 ZCCHC12 PRR12 XKR6 CDH11 TMEM132C RORB ADAMTSL1 SHANK3 FBXW2 UTS2 SRGAP1 MINAR1 DCAF7 IRF2BP2 RIMS3 CALB1 FAM170B AJUBA NR2F2 PTPN14 ZCCHC2 CLDN22 HSDL1
JMJD1C DLX1 TAB2 SENP1 GPM6B TOX FAM43B HIVEP2 RNF169 HOXB7 PPP6R3 TIAM1 CYRIA SETD1B NKD1 IPMK MIDEAS SOX11 CPEB4 KDM5B EIF4E NKX3-2 MSX1 GRB2 PTPRB
NAP1L5 TBC1D12 CNIH2 ARNT SREK1 WIZ WBP4 RNF13 PDE5A GRK3 CASZ1 PLPP3 ADCY9 DAB2IP CREBBP SNX18 SLC12A5 RBM26 CUX1 MDM4 KIF21A CHURC1-FNTB FNTB SPTBN1 DLL1
SECISBP2L ATXN1L SETD7 GRM5 ERO1B PPP2R5C KY MFAP3L RAP1GAP2 CBLN1 ANKRD13C MOSPD2 SDC2 KCNA4 CISD3 ALCAM ATP1B3 PTPRD SP3 TGFB2 SRF UBE2O B4GALT1 SEC63 FGD4
FAM76A PDGFA POU2F1 NFIB SATB1 FBXO28 MYT1L SET BHLHE41 NFATC3 TENT4B NR4A2 NDRG3 TRERF1 SATB2 PHIP IPO7 NR1D2 ABLIM3 CCSER2 TGFBR3 HCN4 BPTF KLHL28 RAB2A
PRICKLE1 SOX4 AEBP2 IGF1R ANKFY1 FIGN ANKRD52 EBF3 SLC6A6 SHANK2 CCNT2 TRPS1 LSAMP TNRC6B EHF LDLRAD4 ESRRG CABLES1 CCND1 RLIM CREB1 XPO4 NUDT4 FUT9 VAPB
ARHGAP5 MED1 LARP4 KSR2
